Organism: Homo sapiens
Source: Enrichr library Rummagene kinases
Set type: gene sets mined from supplementary tables of open-access papers
Resource: https://rummagene.com/

Genes (23):
- ALDH18A1 (aldehyde dehydrogenase 18 family member A1)
- ASCC3 (activating signal cointegrator 1 complex subunit 3)
- CKAP4 (cytoskeleton associated protein 4)
- EBP (EBP cholestenol delta-isomerase)
- HNRNPAB (heterogeneous nuclear ribonucleoprotein A/B)
- HSPD1 (heat shock protein family D (Hsp60) member 1)
- LASP1 (LIM and SH3 protein 1)
- MRPL27 (mitochondrial ribosomal protein L27)
- NUFIP2 (nuclear FMR1 interacting protein 2)
- PPIF (peptidylprolyl isomerase F)
- PRDX1 (peroxiredoxin 1)
- RADX (RPA1 related single stranded DNA binding protein, X-linked)
- RAVER2 (ribonucleoprotein, PTB binding 2)
- RPL10A (ribosomal protein L10a)
- RPL17 (ribosomal protein L17)
- RPL22 (ribosomal protein L22)
- RPL26 (ribosomal protein L26)
- RPL26L1 (ribosomal protein L26 like 1)
- RPS23 (ribosomal protein S23)
- RPS3A (ribosomal protein S3A)
- RPS4X (ribosomal protein S4 X-linked)
- SBDS (SBDS ribosome maturation factor)
- SPATS2 (spermatogenesis associated serine rich 2)

Gene set: PMC8758778-41598 2021 4664 MOESM3 ESM.xlsx-RBPs Only HER2-RPL19 ERBB2
Study: PMC8758778
